positive regulation of cardiac muscle hypertrophy
Sus scrofa, Gene Ontology annotations

Any process that increases the rate, frequency or extent of the enlargement or overgrowth of all or part of the heart due to an increase in size (not length) of individual cardiac muscle fibers, without cell division.

Identifier: GO:0010613
Parent terms: is a regulation of cardiac muscle hypertrophy; is a positive regulation of muscle hypertrophy
Regulates: positively regulates cardiac muscle hypertrophy
Child terms with annotated genes: positive regulation of cell growth involved in cardiac muscle cell development (1); positive regulation of cardiac muscle hypertrophy in response to stress (1)
Aspect: biological process
Evidence codes: IEA electronic annotation; ISS sequence or structural similarity

Genes annotated directly (1):
- CAMK2D (calcium/calmodulin dependent protein kinase II delta): involved in, ISS

Genes annotated directly: involved in, IEA (8):
- BMP10 (bone morphogenetic protein 10)
- PDE9A (phosphodiesterase 9A)
- ADRA1B (adrenoceptor alpha 1B)
- ADRA1A (adrenoceptor alpha 1A)
- MTPN (myotrophin)
- SLC9A1 (solute carrier family 9 member A1)
- EDN1 (endothelin 1)
- HAND2 (heart and neural crest derivatives expressed 2)

Further genes annotated to more specific terms (1):
- TRPC3 (transient receptor potential cation channel subfamily C member 3)
